Organism: Homo sapiens
Source: SMPDB, Enrichment Map gene sets

Genes (31):
- SLC7A6 (solute carrier family 7 member 6)
- ATP1A4 (ATPase Na+/K+ transporting subunit alpha 4)
- SLC12A3 (solute carrier family 12 member 3)
- ATP1B3 (ATPase Na+/K+ transporting subunit beta 3)
- CLCNKA (chloride voltage-gated channel Ka)
- SLC3A1 (solute carrier family 3 member 1)
- SLC1A1 (solute carrier family 1 member 1)
- SLC38A4 (solute carrier family 38 member 4)
- ATP1B4 (ATPase Na+/K+ transporting family member beta 4)
- ATP1B2 (ATPase Na+/K+ transporting subunit beta 2)
- SLC22A6 (solute carrier family 22 member 6)
- SLC12A6 (solute carrier family 12 member 6)
- SLC22A2 (solute carrier family 22 member 2)
- FXYD2 (FXYD domain containing ion transport regulator 2)
- ATP1A2 (ATPase Na+/K+ transporting subunit alpha 2)
- SLC6A20 (solute carrier family 6 member 20)
- SCNN1G (sodium channel epithelial 1 subunit gamma)
- SLC3A2 (solute carrier family 3 member 2)
- SLC7A9 (solute carrier family 7 member 9)
- ATP1A1 (ATPase Na+/K+ transporting subunit alpha 1)
- SLC7A8 (solute carrier family 7 member 8)
- SLC14A2 (solute carrier family 14 member 2)
- ATP1B1 (ATPase Na+/K+ transporting subunit beta 1)
- SCNN1B (sodium channel epithelial 1 subunit beta)
- NR3C2 (nuclear receptor subfamily 3 group C member 2)
- SCNN1D (sodium channel epithelial 1 subunit delta)
- SLC7A7 (solute carrier family 7 member 7)
- SLC12A1 (solute carrier family 12 member 1)
- SLC7A5 (solute carrier family 7 member 5)
- SCNN1A (sodium channel epithelial 1 subunit alpha)
- ATP1A3 (ATPase Na+/K+ transporting subunit alpha 3)

Pathway: Chlorothiazide Action Pathway
Identifier: SMP0000078
